Organism: Homo sapiens
Source: miEAA, GO Annotations indirect mature

microRNAs (67):
hsa-miR-2467-3p, hsa-miR-548n, hsa-miR-155-5p, hsa-miR-191-5p, hsa-miR-6127, hsa-miR-34a-5p, hsa-miR-335-5p, hsa-miR-663a, hsa-miR-1226-3p, hsa-miR-4306, hsa-miR-6743-5p, hsa-miR-7845-5p, hsa-miR-421, hsa-miR-6878-5p, hsa-miR-4255, hsa-miR-211-5p, hsa-miR-423-5p, hsa-miR-181a-5p, hsa-miR-6720-3p, hsa-miR-6873-5p, hsa-miR-124-3p, hsa-miR-22-5p, hsa-miR-135a-3p, hsa-miR-4510, hsa-miR-4644,
hsa-miR-6133, hsa-miR-193a-5p, hsa-miR-125b-5p, hsa-miR-96-5p, hsa-miR-5703, hsa-miR-4477a, hsa-miR-513c-5p, hsa-miR-372-5p, hsa-miR-514b-5p, hsa-miR-6130, hsa-miR-6760-5p, hsa-let-7c-5p, hsa-miR-486-3p, hsa-miR-4645-3p, hsa-miR-21-5p, hsa-miR-185-5p, hsa-miR-616-5p, hsa-miR-382-3p, hsa-miR-138-5p, hsa-miR-374a-5p, hsa-miR-744-5p, hsa-miR-548az-5p, hsa-miR-5192, hsa-miR-6129, hsa-miR-3613-3p,
hsa-miR-633, hsa-miR-371b-5p, hsa-miR-2116-5p, hsa-miR-4254, hsa-miR-4516, hsa-miR-4688, hsa-miR-3116, hsa-miR-4677-5p, hsa-miR-3184-5p, hsa-miR-4434, hsa-miR-371a-5p, hsa-miR-374a-3p, hsa-miR-373-5p, hsa-miR-561-3p, hsa-miR-548t-5p, hsa-miR-1-3p, hsa-miR-5692a

microRNA set: CHOP-C/EBP complex (GO:0036488)
